Organism: Homo sapiens
Source: Harmonizome dataset HMDB Metabolites of Enzymes
Set type: metabolite
Association: protein-metabolite associations by manual literature curation
Measurement: association by literature curation

Genes (34):
APOA1, APOA4, APOA5, APOB, APOC3, APOE, CD36, CEL, CES1, CETP, CPT1A, CPT1B, CPT2, DGAT1, DGAT2, LIPA, LIPC, LIPE, LIPF, LIPG, LPL, MGLL, MOGAT1, MOGAT2, MOGAT3,
MTTP, P4HB, PLB1, PNLIP, PNLIPRP1, PNLIPRP2, PNPLA3, PNPLA4, SLC27A1

Gene list: TG(22:4(7Z,10Z,13Z,16Z)/18:4(6Z,9Z,12Z,15Z)/18:4(6Z,9Z,12Z,15Z))
Link: http://www.hmdb.ca/metabolites/HMDB54859
